Gene list: THERAPEUTIC INTERLEUKIN
Species: Homo sapiens
Database: Harmonizome dataset DGIdb Drug Targets 2026
Link: https://dgidb.org/results?searchType=drug&searchTerms=THERAPEUTIC INTERLEUKIN
Set type: drug
Association: protein-drug associations by data aggregation and curation
Measurement: association by data aggregation

Genes (7):
- CD5 (CD5 molecule)
- ADA (adenosine deaminase)
- LPL (lipoprotein lipase)
- SERPINE1 (serpin family E member 1)
- STAT3 (signal transducer and activator of transcription 3)
- BCL2 (BCL2 apoptosis regulator)
- MAPK14 (mitogen-activated protein kinase 14)
